# heterotrimeric G-protein complex assembly

Organism: Macaca mulatta
Source: Gene Ontology annotations
Aspect: biological process
Evidence codes: IBA biological aspect of ancestor

The aggregation, arrangement and bonding together of a set of components to form a heterotrimeric G-protein complex.

Genes annotated directly (1):
- PDCL (phosducin like): involved in, IBA

Identifier: GO:1902605
Synonyms: heterotrimeric G-protein complex formation
Parent terms: is a protein-containing complex assembly
